MP_ABNORMAL_HEART_LAYER_MORPHOLOGY
Mus musculus, MSigDB 2026.2.Mm, Mammalian Phenotype Ontology

any structural anomaly of the laminar structure of the heart

Exact source: MP:0010545

Members (431):
3425401B19Rik, 4933434E20Rik, A1cf, Aars1, Abca5, Abcc9, Abi1, Abl1, Acadm, Acadvl, Ackr3, Actc1, Actc1dt, Acvrl1, Adam17, Adamtsl2, Adgrg6, Adm, Agtr2, Akap12, Akap13, Akt1, Aldh1a2, Alpk3, Angpt1,
Ankrd17, Arid1a, Arid2, Arid3a, Asl, Asxl3, Ate1, Atp11a, Atp13a3, Atp2a2, Atpaf1, B9d1, B9d2, Bag3, Bag5, Baiap2, Baz1b, Bcar1, Bcas3, Bcl2l13, Bcl6, Bin1, Bmp10, Bmpr2, Brd2,
Btaf1, Cacna1c, Cacna1h, Calcrl, Calr, Cap2, Casp8, Casq2, Casz1, Cav1, Cav3, Cdh2, Cdk13, Cdkn1b, Cert1, Cflar, Chchd10, Chd2, Chd4, Chd7, Cisd2, Clu, Cmtm3, Cmya5, Col1a1,
Col3a1, Commd9, Cox14, Cpap, Crebbp, Cryab, Csde1, Csnk2a1, Csrp2, Csrp3, Ctcf, Ctnna3, Ctsl, Cxadr, Cybb, Cyp11b2, Ddr2, Des, Dguok, Dll4, Dmd, Dnah11, Dnm1l, Dsg2, Dtna,
Dusp14, Dusp8, Ecsit, Efnb2, Egfr, Egln1, Ehbp1l1, Emd, Eng, Ep300, Ephb4, Epo, Erbb2, Erbb3, Erbb4, Ergic2, Ergic3, Erp44, Esr2, Evl, Fadd, Fam120b, Fancl, Fas, Fbln1,
Fendrr, Fes, Fgf16, Fgfr2, Fgfrl1, Fhod3, Fkbp1a, Flrt2, Fn1, Foxc2, Foxh1, Foxm1, Foxo1, Foxp1, Fxr1, Gaa, Gas2l3, Gata4, Gata5, Gbe1, Gja1, Gjc1, Gpld1, Grk2, Gt(ROSA)26Sor,
Gys1, Hacd2, Hadha, Hadhb, Hand1, Hand2, Has2, Hbegf, Hcfc1, Hdac2, Hexim1, Hey2, Hgsnat, Hhex, Hic2, Hif1a, Hif3a, Hmga1, Hmox1, Hopx, Hsd11b2, Hsd17b7, Hspb7, Hspb8, Hspg2,
Htr2b, Idua, Ier3, Igf2r, Ighmbp2, Itgav, Itpa, Jarid2, Jmjd6, Jph2, Jup, Kcnj8, Kctd10, Kdm6a, Kif3a, Klf15, Klf3, Kras, Lama4, Lamp2, Large1, Lats2, Ldb3, Lemd2, Lep,
Lepr, Lmna, Lmod2, Lrp2, Lrrc10, Ltbp4, Lztr1, Map1s, Map2k5, Map3k3, Map3k7, Mapk1, Mapk11, Mapk14, Mapk7, Mapk8, Mapk9, Marveld2, Mb, Mecom, Med1, Med24, Med30, Mef2c, Megf8,
Men1, Meox2, Mest, Mfsd8, Mgrn1, Micu2, Mir1a-2, Mir208a, Mir214, Mir503hg, Mlip, Morc2a, Morf4l1, Mospd3, Mpzl3, Mrgprd, Mrtfa, Mrtfb, mt-Co1, mt-Rnr2, Mtg1, Mto1, Mybpc3, Mycn, Myh10,
Myh6, Myl2, Myl7, Mylk3, Myo18b, Myoz2, Mypn, Naca, Ncoa6, Nebl, Nek6, Nexn, Nf1, Nfat5, Ngf, Nipbl, Nkx2-5, Nodal, Nos2, Notch1, Notch2, Nppb, Npr1, Nprl3, Nr2f2,
Nrg1, Ntf3, Opa3, Ovol2, Pabir1, Pak4, Pdcd10, Pdgfrb, Pdlim3, Pdpn, Pepd, Pgap2, Phip, Pik3ca, Pik3cg, Pikfyve, Pkd1, Pkp2, Pla2g4a, Platr4, Plec, Plxnd1, Pmm2, Pnpla2, Polg,
Por, Ppara, Pparg, Ppargc1b, Ppp1r13l, Ppp2r5c, Ppp3r1, Pptc7, Prdm6, Prickle1, Prkca, Ptcd2, Pten, Ptk2, Ptpn11, Ptprb, Ptprj, Qki, Qrich1, Raf1, Rangrf, Rap1gds1, Rasip1, Rb1cc1, Rbl2,
Rbm20, Rbm24, Rbp4, Rbpj, Rbpms, Rcan1, Rps6ka2, Rreb1, Rxra, Ryr2, Sall4, Scn5a, Scn8a, Senp2, Serpinc1, Setd5, Sgcb, Sgcd, Sgcg, Sgpl1, Sgsh, Sh3pxd2a, Sh3pxd2b, Shc1, Shh,
Shroom3, Sirt7, Slc2a4, Slc39a8, Slc6a6, Slc8a1, Slit3, Smad6, Smad7, Smarcd3, Smg9, Smyd1, Sod1, Sod2, Sos1, Spta1, Sptan1, Sptb, Sptbn1, Srsf10, Srsf5, Ssr2, Sucla2, Sufu, Synm,
Tab1, Tatdn1, Tbc1d25, Tbx18, Tcf21, Tdg, Tead1, Tecrl, Tek, Terc, Tgfb1, Tgfb2, Tgfbr3, Tgm2, Thap11, Thbd, Tie1, Tk2, Tll1, Tmem100, Tmem11, Tmod1, Tmsb4x, Tnnc1, Tnni3,
Tnni3k, Tnnt2, Traf6, Trex1, Trim37, Trim54, Trpm2, Tsc2, Ttn, Txnrd2, Ube4b, Ubp1, Utf1, Uvrag, Vav2, Vav3, Vcam1, Vcl, Vegfa, Vps54, Wasf2, Wdfy3, Wnk1, Wt1, Xbp1,
Xirp1, Xirp2, Ywhae, Zfp36l1, Zfpm2, Zmynd11
